# blood coagulation disease

Organism: Caenorhabditis elegans
Source: Alliance of Genome Resources disease annotations
Evidence codes: IEA electronic annotation

A hematopoietic system disease that is characterized by abnormal blood clotting or bleeding.

Associated genes (1):
- F07F6.7 (Apolipoprotein L, 1): implicated via orthology, IEA based on APOLD1 (Hsa)

Further genes annotated to more specific terms (262):
arx-3, cyp-33A1, aat-1, ccz-1, fln-1, gst-1, cyp-33C1, tba-1, cyp-33C5, gale-1, xdh-1, nmy-2, pgp-5, ver-4, blos-1, hxk-2, scav-1, ercc-1, act-4, exos-2, cyp-33C3, M57.2, cyp-35C1, cyp-33C8, ZK1240.9,
pat-3, pgp-14, cyp-33C7, glo-2, elt-1, tba-5, ZK1240.1, tba-4, blos-2, scav-4, mthf-1, anoh-1, cku-80, wht-4, dog-1, scav-6, chil-18, F56A4.4, cyp-36A1, tba-6, wht-1, cyp-35A1, cyp-14A3, cyp-33C9, wshc-4,
pag-3, kri-1, hxk-3, W01A11.1, zig-2, ost-1, mrp-2, chil-8, npp-9, cyp-14A2, C45B11.6, gpx-4, tyms-1, cyp-33E1, sma-4, mrp-7, rgef-1, chil-17, act-2, W09G3.6, ptpn-22, hap-1, trt-1, mrp-1, gpx-3,
dep-1, wht-8, cyp-35A3, ctl-1, cua-1, dpyd-1, ZK1240.3, cyp-34A2, ben-1, stt-3, kxd-1, rcs-1, srp-8, acn-1, orai-1, zmp-5, zig-10, C54D10.10, pgp-6, cht-1, srp-7, cyp-34A5, sqv-3, let-60, gck-1,
C28G1.6, tag-290, C29E4.14, cyp-33E2, chil-23, mec-1, vab-1, atn-1, cyp-35B1, cdc-42, zig-3, metr-1, pgp-3, apd-3, F43C11.8, pgp-7, act-1, chil-13, tba-8, gad-3, tbb-1, cyp-33C6, aat-3, gst-41, scav-3,
cyp-33C12, C16D9.6, lev-11, pgp-12, egl-21, gpx-5, pgp-1, chil-11, poml-2, lin-12, wht-5, cec-1, zig-4, ctl-3, cyp-33C2, wip-1, wht-2, Y73B6BL.289, dach-1, pgp-4, W01C8.5, Y55F3BR.2, mec-6, elt-2, poml-3,
tbb-2, cyp-23A1, cyp-35A4, F02D8.4, cyp-34A6, F46H5.4, cpd-2, dsbn-1, pat-2, daf-18, unc-76, sem-4, cyp-14A5, srp-2, dbr-1, nmy-1, scav-2, cyp-34A1, F15E6.6, cyp-33D1, kin-1, gst-25, tba-9, Y45G12C.3, cyp-35B2,
zipt-13, try-3, sax-3, wht-6, cyd-1, mrck-1, cyp-34A7, ver-3, age-1, gst-23, cyp-35D1, cyp-33C11, crt-1, ccm-3, maf-1, rnp-4, pgp-2, lig-4, mec-12, poml-4, sli-1, cyp-35B3, aex-6, sod-2, T04F3.4,
srp-3, glp-1, xpd-1, apb-3, C18E9.7, F11E6.8, adt-1, ast-1, let-805, ctl-2, cyp-35A5, cyp-34A10, paf-1, cyp-35A2, F56A4.3, mtrr-1, gst-10, mec-7, mlt-11, let-268, tba-2, chil-24, pgp-8, stim-1, cyp-34A9,
cyc-2.1, pgp-9, src-2, enpp-1, ZK1240.2, T15B7.1, nono-1, scav-5, tbb-4, cyp-33B1, sma-6, sod-3, sqv-6, vps-33.1, srp-6, cyp-33D3, F55A11.1, paf-2, T06A4.1, ensh-1, sqv-2, cyc-2.2, fkb-7, nhl-2, glo-1,
cyp-33C4, ver-1, chil-2, src-1, snpn-1, cyp-34A8, chil-15, ile-1, tba-7, rap-1, dis-3, C27A7.3

Identifier: DOID:1247
Synonyms: abnormality of coagulation; blood coagulation disorder; blood coagulation disorders; postpartum coagulation defect; postpartum coagulation defect with delivery
Parent terms: is a hematopoietic system disease
Child terms with annotated genes: hemophilia (9); disseminated intravascular coagulation (11); hemorrhagic disease (261); thrombophilia (18); purpura (27); Inherited Blood Coagulation Disease (46); Coagulation Protein Disorders (12)
